Organism: Nakaseomyces glabratus CBS 138
Source: Gene Ontology annotations
Aspect: cellular component
Evidence codes: IEA electronic annotation

Genes annotated directly (2):
- CAGL0I08349g: part of, IEA
- CAGL0K07051g: part of, IEA

GO term: P-TEFb-cap methyltransferase complex
A protein complex that is formed by the association of positive transcription elongation factor complex b (P-TEFb) with the mRNA capping methyltransferase.
Identifier: GO:0070693
Parent terms: is a nuclear protein-containing complex
